microRNA set: Bcl6
Species: Mus musculus
Database: miEAA, miRTarBase mature

microRNAs (9):
mmu-miR-127-3p mmu-miR-205-5p mmu-miR-26a-5p mmu-miR-3084-3p mmu-miR-34a-5p mmu-miR-34b-5p mmu-miR-34c-5p mmu-miR-712-5p mmu-miR-9-5p
